Gene set: Pyramus (VIII), molecular layer
Species: Mus musculus
Database: Enrichr library Allen Brain Atlas
Set type: genes expressed above or below the brain average in a brain structure
Resource: http://www.brain-map.org/

Up-regulated or higher (301):
A2m, Ablim1, Acot2, Acsbg1, Adamts13, Aff1, Alpk2, Als2, Dao, Aph1b, Appl2, Arap1, Arhgap31, Arhgap5, Arhgef37, Asph, Astn2, Atp2a3, Avpr1a, Awat1, B3galnt2, B3gnt5, Bcar1, Bpifc, Btg1,
C12ORF29, C12ORF56, C16ORF95, C20ORF141, C3ORF58, C9ORF85, Calhm2, Card6, Casq2, Catsper1, Cbln1, Cbln3, Ccdc116, Ccdc134, Ccl25, CCL3L3, Cdc42ep4, Cdh1, Cdh15, Cdk1, Cep120, Cep295nl, Cep72, Cep76, Chd7,
Cherp, Chn2, Chrdl1, CLCA4, Clec14a, Cltrn, Cnksr3, Col18a1, Coro2b, Creg1, Cryba4, Ctbp2, Cxcl14, Cxcr1, CXORF23, Cyth3, Dact1, Dcdc5, Dck, Dgkd, Dipk1c, Dkk4, Dll4, Dnase1, Dtymk,
Dusp10, Ebf1, Efhb, Elovl7, En2, Eps8l3, Erbin, Exph5, Fam107a, Fam107b, Fam117a, Fam169a, Fam78b, Fem1c, Fgd3, Fgf7, Fgfr4, Fnip2, Foxp4, Frem1, Fshr, Fuz, Gabrr2, Galnt13, Gbp2,
Gdf10, Gjb4, Gkn2, Gng13, Gpr142, Gpr180, Gpr37l1, Gpr63, Gprc5c, Grid2, Grin2c, Grm4, Hbegf, Hcn4, Hdac10, Hepacam, Hes3, Hif3a, Hipk2, Hk2, Homer3, Hopx, Hoxc9, Hsd11b1, Htr1b,
Hunk, Hyls1, Dap, Ifnk, Il16, Incenp, Intu, Itga3, Itgb1bp1, Itpripl2, Jup, Kcna6, Kcnk1, Kcnn3, KIAA1377, KIAA2026, Kif18b, Kit, Kitl, Klk4, Krt76, Krt84, Lcat, Lfng, Lgi4,
Lgr4, Lhpp, Lhx1, Lipn, LOC100506944, LOC100507656, Lrig1, Ltbp2, Med1, Metrn, Mmp24, Mmp25, Mpeg1, Mpzl1, Mrgprg, MRGPRX4, Mtus1, Mybpc1, Nat8b-ps, Neurod1, Nkain4, Npb, Nr2c2ap, Ntn3, Nup210l,
Odf2, Ogg1, Oit3, Opn3, Or1l8, OR1S1, Or4k1, Pappa2, Paqr6, Pax6, Pbx1, Pcdhgc3, Pcp2, Pcsk4, Pcsk6, Pdcl, Pde5a, Pdilt, Pdp2, Pepd, Pfas, Phc2, Phf7, Pias3, Pigg,
Pitpnm1, Piwil4, Pkd2l2, Pkp3, Plcb3, Plekhg2, Plxdc1, Pogk, Polr3k, Prex2, Prpf38b, Prss57, Psd2, Pspn, Ptch1, Ptpn13, Ptprm, Ptprr, Ptprz1, Rab3d, Radil, Rasa4, Rdh11, Reg3g, Reln,
Rfx4, Rnase11, Rnf135, Rnf19b, Rnh1, Sec24b, Selenon, Sema4c, Serpina5, Serpinb7, Slc1a6, Slc20a2, Slc22a4, Slc24a4, Slc25a18, Slc35c1, Slc35d1, Slc41a3, Slc4a4, Slc67a2, Slc7a7, Slc9a3, Snrk, Spesp1, Spns3,
Spry4, Stk17b, Stk36, Strn3, Tbc1d25, Tbpl2, Tbx3, Tchhl1, Tdrd6, Tex261, Tfcp2l1, Them4, Timp4, Tjp2, Tm7sf3, Tmc1, TMEM110-MUSTN1, Tmem204, Tmem225, Tmem80, Tmem89, Tmprss15, Tnc, Tnfsf18, Tob2,
Tpp2, Trpc3, Tspan11, Ttll5, Tubgcp4, Uap1l1, Uxt, Vim, Wdr17, Wdr38, Wfdc5, Wfikkn1, Wiz, Wnt3, Zfp142, Zfp579, Zfp865, Zic1, Zic2, Zic4, Zic5, Zik1, ZNF567, ZNF780B, ZNF799,
Znrf4

Down-regulated or lower (300):
Isca1, Rnf144b, 4833439L19Rik, Resp18, Agbl4, Thap4, Rnf180, Rogdi, Guk1, Rhbdd2, Ccdc77, Npc2, Tuba1b, Nle1, Rab6a, Gstm3, Exosc2, Sgsm1, Zdbf2, Txndc5, Rpl27a, N4bp2l1, Erbb4, Ube2h, Camta1,
Dcxr, Nrp2, Trim63, Eif3m, Brox, Tmem53, Gramd1a, Fto, ZNF483, Stk32c, Fndc7, Iffo2, Vps37c, Ppp1r42, Lmbr1, Oma1, Comt, Akap10, Vti1b, Fermt2, Bend5, Cbln4, Il4, Tox3, Ptf1a,
Rin2, Fstl5, Sugp2, Ezh1, Clta, Cyp51, Gpc3, Slc15a2, Carmil3, Zfp410, Bcl2l14, Psmd4, Fbxo9, Cav3, Cyrib, Rrs1, Fmo2, Pcdh11x, Cdk4, Plpp2, Hook2, Fbxo45, Rrp7a, Thoc3, Slc22a17,
Eef1g, Prrc1, Ereg, Uchl1, Cox7a2l, Nckap1l, Rps23, Rabepk, Dpcd, Rps21, Carhsp1, Pak3, Lmna, C14ORF79, Zswim1, Dynll1, Rgs11, Nucb2, Nudc, Adck5, Rasgrf1, Cib2, Ly6h, Cdkn2c, KIAA0895,
Evl, Atmin, Abcd1, Ddhd1, Irx3, Rps24, Pdlim7, Cacna1h, Flot2, Eml2, Fbxo32, Wdr6, Insyn2a, Snapc1, Zdhhc20, Kif2c, Rasgrf2, Rpl6, Pip4k2a, Rabif, Arhgap27, Rac3, Fam98c, Tspan10, Matk,
Crtac1, Arpc1a, Rps16, Ppip5k2, St6galnac5, Rps6, Csnk1e, Dync1li1, Rexo2, Sulf2, Hgsnat, Med6, Rpl35a, Agpat4, Grin3a, Slc1a1, Dnajc13, Trpc6, Ttc3, Hirip3, Lime1, Vsnl1, Ciao3, Fabp5, Psma7,
Cd200, Khk, Phf23, Akt1, Ddi2, Herc2, Htr2c, C10ORF35, Gtf3a, Lmbrd1, Yipf4, Cela1, Pus10, Col16a1, Armcx1, Eif3b, Slc6a11, Aurka, Cpne6, Riok2, Aspdh, Txnrd2, Pcdh1, Pld3, Copb1,
Rpl35, Grpr, Myh11, Asphd2, Tkt, Cox7a2, Dennd1c, Gga2, Tmbim6, Rab27b, Nrsn1, Fmo1, Ccdc28a, Eng, Ogfod1, Nol6, Stmn1, Hnrnpd, Phf12, Mtmr10, Rps15, Enah, Cwf19l1, Rpl23, Mns1,
Rps25, Arl5a, Pafah1b2, Rps28, Robo1, Gabra3, Anpep, Macc1, RPS4Y1, Gal3st1, Ppfia3, REG1A, Ssbp4, Gpx4, Egfl7, Nudt15, Arl6ip1, Fam20b, Plekhb1, Pam, Gpc1, Rps3, Dennd1b, Hap1, Snu13,
Csk, Magi3, Phka2, Ralyl, Emcn, Drc3, Usp37, Fblim1, Bscl2, Cstf2, Lingo1, Chrm3, Trabd, Armcx2, Nol12, KIAA1598, Apc, Slc9a1, Rpl13a, Pcsk1n, Tro, Lyrm2, Tmem179, Ssx2ip, Rps20,
Nfx1, Pecr, Tagap, Tcp1, Rpl8, Morc1, Fuca2, Ect2, Nsun2, Mest, Rgs17, Olfm2, Wnt9a, Lbh, Ascc2, Cntnap2, Tor1aip2, Hectd2, Mtif2, Frat1, Trappc6b, Vill, Wdr47, Atg16l2, Xpo1,
Fbxw11, Rpl24, Mrpl36, Hsd17b13, Pla2g15, Zfp366, Slc6a7, Dbnl, Rps8, Terf1, KIAA0020, KIAA1024L, Nab1, Acp2, Tbc1d10b, Mc4r, Actl6b, Lyl1, Prkacb, Cog2, Ssh3, Farp2, Fdps, Nox4, Rbp3
